Organism: Danio rerio
Source: Gene Ontology annotations
Aspect: molecular function
Evidence codes: EXP inferred from experiment; IBA biological aspect of ancestor

Genes annotated directly (2):
- nudt1 (nudix (nucleoside diphosphate linked moiety X)-type motif 1): enables, EXP PMID:26862114
- nudt15 (nudix (nucleoside diphosphate linked moiety X)-type motif 15): enables, IBA

GO term: 8-oxo-7,8-dihydrodeoxyguanosine triphosphate pyrophosphatase activity
Catalysis of the reaction: 8-oxo-7,8-dihydrodeoxyguanosine-triphosphate (8-oxo-dGTP) + H2O = 8-oxo-7,8-dihydrodeoxyguanosine phosphate (8-oxo-dGMP) + diphosphate. 8-oxo-dGTP is the oxidised form of the free guanine nucleotide and can act as a potent mutagenic substrate for DNA synthesis causing transversion mutations. 8-oxo-dGTPase hydrolyses 8-oxo-dGTP to its monophosphate form to prevent the misincorporation of 8-oxo-dGTP into cellular DNA.
Identifier: GO:0035539
Synonyms: 8-oxo-7,8-dihydro-2'-deoxyguanosine 5'-triphosphate pyrophosphohydrolase activity; 8-oxo-7,8-dihydro-deoxyguanosine triphosphate pyrophosphatase activity; 8-oxo-7,8-dihydrodeoxyguanosine triphosphatase activity; 8-oxo-dGTP pyrophosphohydrolase activity; 8-oxo-dGTPase activity
Parent terms: is a nucleoside triphosphate diphosphatase activity
